fc-epsilon receptor i complex
Homo sapiens, Harmonizome dataset COMPARTMENTS Text-mining Protein Localization Evidence Scores

A protein complex composed of an Fc-epsilon RI alpha chain and an Fc-epsilon RI gamma chain dimer with or without an Fc-episilon RI beta chain and additional signaling components. The complex functions primarily as an activating receptor for IgE. (Gene Ontology, GO_0032998)

Set type: cellular component
Association: protein-cellular component associations from automated text-mining of biomedical literature
Measurement: association by text-mining

Genes (42):
- LAT2 (linker for activation of T cells family member 2)
- LYN (LYN proto-oncogene, Src family tyrosine kinase)
- LAT (linker for activation of T cells)
- FCER1G (Fc epsilon receptor Ig)
- SYK (spleen associated tyrosine kinase)
- GAB2 (GRB2 associated binding protein 2)
- FCGR2B (Fc gamma receptor IIb)
- IGHE (immunoglobulin heavy constant epsilon)
- CMA1 (chymase 1)
- CLEC11A (C-type lectin domain containing 11A)
- SLC30A5 (solute carrier family 30 member 5)
- CCL1 (C-C motif chemokine ligand 1)
- CD207 (CD207 molecule)
- LCP2 (lymphocyte cytosolic protein 2)
- FCER1A (Fc epsilon receptor Ia)
- PLCG1 (phospholipase C gamma 1)
- CCL7 (C-C motif chemokine ligand 7)
- INPP5D (inositol polyphosphate-5-phosphatase D)
- IL4 (interleukin 4)
- CCL22 (C-C motif chemokine ligand 22)
- FCER2 (Fc epsilon receptor II)
- KITLG (KIT ligand)
- CCL17 (C-C motif chemokine ligand 17)
- CCR6 (C-C motif chemokine receptor 6)
- TYROBP (transmembrane immune signaling adaptor TYROBP)
- CD79B (CD79b molecule)
- PLCG2 (phospholipase C gamma 2)
- GRB2 (growth factor receptor bound protein 2)
- HNMT (histamine N-methyltransferase)
- CCL20 (C-C motif chemokine ligand 20)
- FCGR1A (Fc gamma receptor Ia)
- FYN (FYN proto-oncogene, Src family tyrosine kinase)
- PTPN11 (protein tyrosine phosphatase non-receptor type 11)
- CCL4 (C-C motif chemokine ligand 4)
- CCL13 (C-C motif chemokine ligand 13)
- THY1 (Thy-1 cell surface antigen)
- MRC1 (mannose receptor C-type 1)
- CD276 (CD276 molecule)
- PLA2G4A (phospholipase A2 group IVA)
- CTSG (cathepsin G)
- PTGS2 (prostaglandin-endoperoxide synthase 2)
- PTGS1 (prostaglandin-endoperoxide synthase 1)
